Set: PC(20:4(8Z,11Z,14Z,17Z)/18:3(6Z,9Z,12Z))
Species: Homo sapiens
Database: Harmonizome dataset HMDB Metabolites of Enzymes
Link: http://www.hmdb.ca/metabolites/HMDB08468
Set type: metabolite
Association: protein-metabolite associations by manual literature curation
Measurement: association by literature curation

Genes (77):
- PITPNB (phosphatidylinositol transfer protein beta)
- ARFGAP1 (ARF GTPase activating protein 1)
- PLA2G10 (phospholipase A2 group X)
- PLD6 (phospholipase D family member 6)
- PLA2G12B (phospholipase A2 group XIIB)
- ATP8A2 (ATPase phospholipid transporting 8A2)
- CEPT1 (choline/ethanolamine phosphotransferase 1)
- PLA2G4F (phospholipase A2 group IVF)
- ATP10A (ATPase phospholipid transporting 10A (putative))
- ATP8B4 (ATPase phospholipid transporting 8B4 (putative))
- LPCAT3 (lysophosphatidylcholine acyltransferase 3)
- PNPLA6 (patatin like domain 6, lysophospholipase)
- LRAT (lecithin retinol acyltransferase)
- ATP9A (ATPase phospholipid transporting 9A)
- PLA2G4B (phospholipase A2 group IVB)
- PEMT (phosphatidylethanolamine N-methyltransferase)
- PLA2G2D (phospholipase A2 group IID)
- SGMS1 (sphingomyelin synthase 1)
- PLD3 (phospholipase D family member 3)
- BDH1 (3-hydroxybutyrate dehydrogenase 1)
- ATP8B3 (ATPase phospholipid transporting 8B3)
- ATP10B (ATPase phospholipid transporting 10B (putative))
- ABCB4 (ATP binding cassette subfamily B member 4)
- PLA2G2C (phospholipase A2 group IIC)
- PLA2G12A (phospholipase A2 group XIIA)
- ATP8A1 (ATPase phospholipid transporting 8A1)
- PITPNM2 (phosphatidylinositol transfer protein membrane associated 2)
- LYPLA2 (lysophospholipase 2)
- PLA2G2A (phospholipase A2 group IIA)
- PLA2G3 (phospholipase A2 group III)
- ATP11C (ATPase phospholipid transporting 11C (ATP11C blood group))
- CHPT1 (choline phosphotransferase 1)
- PITPNA (phosphatidylinositol transfer protein alpha)
- LPCAT2 (lysophosphatidylcholine acyltransferase 2)
- PLA2G6 (phospholipase A2 group VI)
- PLSCR1 (phospholipid scramblase 1)
- PITPNM1 (phosphatidylinositol transfer protein membrane associated 1)
- CLC (Charcot-Leyden crystal galectin)
- PEBP1 (phosphatidylethanolamine binding protein 1)
- ATP10D (ATPase phospholipid transporting 10D (putative))
- PLA2G5 (phospholipase A2 group V)
- PCTP (phosphatidylcholine transfer protein)
- PLA2G4D (phospholipase A2 group IVD)
- PLCD3 (phospholipase C delta 3)
- PLSCR3 (phospholipid scramblase 3)
- LPCAT1 (lysophosphatidylcholine acyltransferase 1)
- PLA2G15 (phospholipase A2 group XV)
- PLA2G1B (phospholipase A2 group IB)
- PLD1 (phospholipase D1)
- LYPLA1 (lysophospholipase 1)
- PLD2 (phospholipase D2)
- PEBP4 (phosphatidylethanolamine binding protein 4)
- PCYT1B (phosphate cytidylyltransferase 1B, choline)
- PLA2G4A (phospholipase A2 group IVA)
- PLB1 (phospholipase B1)
- CHKA (choline kinase alpha)
- PLSCR2 (phospholipid scramblase 2)
- ATP8B1 (ATPase phospholipid transporting 8B1)
- PLA2G2E (phospholipase A2 group IIE)
- PITPNM3 (PITPNM family member 3)
- ATP11B (ATPase phospholipid transporting 11B (putative))
- PLA2G4E (phospholipase A2 group IVE)
- PLD4 (phospholipase D family member 4)
- MOGAT2 (monoacylglycerol O-acyltransferase 2)
- PCYT1A (phosphate cytidylyltransferase 1A, choline)
- PLA2G4C (phospholipase A2 group IVC)
- PLSCR5 (phospholipid scramblase family member 5)
- PLSCR4 (phospholipid scramblase 4)
- LCAT (lecithin-cholesterol acyltransferase)
- PLA2G2F (phospholipase A2 group IIF)
- ATP11A (ATPase phospholipid transporting 11A)
- SCGB1A1 (secretoglobin family 1A member 1)
- APOA5 (apolipoprotein A5)
- PLTP (phospholipid transfer protein)
- ATP8B2 (ATPase phospholipid transporting 8B2)
- SGMS2 (sphingomyelin synthase 2)
- PTDSS1 (phosphatidylserine synthase 1)
